Organism: Sus scrofa
Source: Gene Ontology annotations
Aspect: molecular function
Evidence codes: IBA biological aspect of ancestor; IEA electronic annotation

Genes annotated directly (2):
- ACOT12 (acyl-CoA thioesterase 12): enables, IEA; IBA
- ACOT8 (acyl-CoA thioesterase 8): enables, IEA

GO term: acetyl-CoA hydrolase activity
Catalysis of the reaction: acetyl-CoA + H2O = acetate + CoA + H+.
Identifier: GO:0003986
Parent terms: is a acyl-CoA hydrolase activity
